# retinitis pigmentosa 12

Organism: Homo sapiens
Source: Alliance of Genome Resources disease annotations
Evidence codes: IAGP association of genotype and phenotype; IEA electronic annotation

A retinitis pigmentosa that has material basis in mutation in the CRB1 gene on chromosome 1q31.3.

Associated genes (2):
- CRB1 (crumbs cell polarity complex component 1): implicated via orthology, IEA based on Crb1 (Mmu), crb (Dme) | implicated, IAGP
- CRB2 (crumbs cell polarity complex component 2): implicated via orthology, IEA based on crb (Dme)

Identifier: DOID:0110358
Synonyms: retinitis pigmentosa with or without paraarteriolar preservation of retinal pigment epithelium; RP12; RP WITH OR WITHOUT PPRPE; RP WITH OR WITHOUT PRESERVED PARAARTERIOLE RETINAL PIGMENT EPITHELIUM
Parent terms: is a autosomal recessive disease; is a retinitis pigmentosa
